# ZSCAN5C (zinc finger and SCAN domain containing 5C)

Organism: Homo sapiens
Source: ChEA3, GTEx co-expression library
Content: the 300 genes whose expression follows the factor's most closely across GTEx samples

Co-expressed genes (300):
RPA3, POLR3K, CCDC167, TMEM223, CHCHD1, MRPL52, CDC26, ELOA-AS1, HDDC3, MCTS1, ISCA2, YIF1B, ZDHHC16, UBE2T, MED31, MTERF1, C1orf50, TOMM22, TIMM8A, MRPS12, POP4, MRPL17, MRPS11, BOLA2, DTYMK,
GON7, EMC8, TBC1D31, ZSWIM3, PCGF1, TTC9C, GEMIN7, DPH5, PPIL1, BNIP1, MGAT2, TPI1, VESTAR, LAMTOR2, CINP, RUVBL1, ATIC, NOL7, PSPH, LSM7, YARS2, BCDIN3D, MTFP1, PSMA5, PTDSS1,
COMMD8, DCPH1, TMEM69, MFAP1, MRPS5, MRPL44, SNF8, NOP10, GAPDH, MMACHC, DARS2, TRAPPC1, BOLA2B, DLEU1, COA4, MRM2, SF3B5, PGAM1, WDR12, POP1, SNRPG, C1QBP, PGK1, WRAP53, GEMIN6,
RAD54B, TMCC1-DT, CDC123, ZNF695, C19orf53, MRPL13, FBXO5, GINS4, ZFP69B, PRR11, LSM2, HGH1, ELP6, AP5S1, CLPP, LSM6, CNIH1, BLM, RNASEH2A, SPC24, GDPGP1, COA6, PUDP, FXN, SFXN1,
SNRPC, SNRPF, CTU1, METTL2A, STYXL1, RBM25, TICAM2, TRIM33, OST4, C8orf76, IDH1-AS1, ZSCAN20, FASTKD1, PGBD4, PIGF, TEDC2, MRPS31, PHB1, MRPL53, BOLA3, EMG1, SDHAF3, ALG10, LSM12, RANGRF,
MRPL12, PARS2, UQCRHL, SNRPB2, PCLAF, FASTKD3, PAICS, MRPL28, CHAC2, OPN3, TIMM10, MRPL48, NEDD8, DCUN1D5, MAGOHB, NIPA2, RPS2P32, FANCB, THAP1, MAD2L1, A1BG-AS1, BAX, CENPBD1P, PFDN6, CCNA2,
EXOSC1, LARS2, NKTR, PKM, PAM16, GADD45GIP1, EML2-AS1, TPI1P2, SMG1P6, TYMS, RPL13AP20, NUP37, ERCC6L, CHEK1, NDUFB2-AS1, BCL2L12, MED18, NSL1, NME1, TMEM186, MIMS1, MIEN1, ZNF662, SNRPD1, GALK2,
EXOSC3, RPUSD2, DNA2, NHP2, NPM3, NEK6, MRPL50, EXO1, LLPH, BCDIN3D-AS1, TOMM5, POLR1H, NETO2, NEIL3, POMP, LINC01547, LAMTOR5, FARSA, RPL22L1, ACOT8, CA5BP1, RITA1, INTS13, FDXACB1, RFC4,
POLR1G, CENPI, SKA1, RRM2, UQCC3, BORA, SLC7A6OS, PUS7L, SRSF11, CHKB-DT, SKA3, SELENOH, TIPRL, SPC25, P4HA1, NUMA1, ARGLU1, STOML2, SHMT2, MRPS2, MPLKIP, ANP32A, ZNF490, CHTF8, EARS2,
BID, KCTD21-AS1, MRPL11, LINC00471, RPS17, CREBZF, MRPL22, LMNB1, ESCO2, INTS7, GTF2H2C, MPI, MAIP1, NDUFB6, NTHL1, HSCB, CCM2, FEN1, CCDC134, AURKA, DAD1, SUN1, CMC1, TIMM22, SNRPE,
BACC1, ZNF576, PCNA, H2AZ1, CDC6, RINL, ENO1, TACO1, TTI2, IKBIP, CHRNA5, ST3GAL2, CENPK, MTERF3, XRCC4, BLOC1S4, FAM111B, SHCBP1, SEC61G, GSTO1, NME6, ERICH6-AS1, SDHC, KIF14, HMMR,
DLGAP5, SGO1, RABEPK, METTL21A, DHFR, WDCP, ALG8, PPAT, ERCC8, MYSM1, ZMAT5, UBL5, SNORD17, TEFM, NCAPG, BUD31, CENPA, MED20, CENPE, ERGIC2, MRPL19, SLC9A7, RAN, WDHD1, PDSS1
